ABprappppa
Caenorhabditis elegans, Alliance of Genome Resources curated wild-type expression

Embryonic cell of lineage ABprappppa fuses into embryonic large hypodermal syncytium hyp7.

Identifier: WBbt:0006226
Parent terms: is a embryonic cell; is a hyp7 precursor cell

Genes expressed here (3):
- ten-1 (EGF-like domain-containing protein;Teneurin-1;Tox-GHH domain-containing protein): (Nematoda Life Stage, in situ reporter) PMID:15936327
- egl-18 (Putative transcription factor egl-18): (Nematoda Life Stage, in situ reporter) PMID:11532911
- elt-6 (Transcription factor elt-6): (Nematoda Life Stage, in situ reporter) PMID:11532911
